Phenotype: Elevated erythrocyte inosine triphosphate concentration
Species: Homo sapiens
Database: Human Phenotype Ontology gene annotations
Description: Concentration of inosine triphosphate in red blood cells is above the upper limit of normal.
Identifier: HP:6000510
Parent terms: is a Abnormal erythrocyte metabolite concentration

Genes with this phenotype in their diseases (1):
- ITPA (inosine triphosphatase): inosine triphosphatase deficiency (OMIM:613850, 6/6)
